Organism: Candidozyma auris
Source: Gene Ontology annotations
Aspect: biological process
Evidence codes: IEA electronic annotation

Genes annotated directly (1):
- B9J08_003878: acts upstream of or within, IEA

Further genes annotated to more specific terms (1):
B9J08_004068

GO term: mitotic nuclear membrane organization
A mitotic cell cycle process which results in the assembly, arrangement, or disassembly of the nuclear inner or outer membrane during mitosis.
Identifier: GO:0101024
Synonyms: nuclear membrane organization involved in mitotic nuclear division
Parent terms: is a nuclear membrane organization; is a mitotic cell cycle process; part of mitotic nuclear division
Child terms with annotated genes: mitotic nuclear membrane reassembly (1)
